Organism: Danio rerio
Source: Alliance of Genome Resources curated wild-type expression
Aspect: zebrafish anatomy
Further genes annotated only to more specific terms: 2991

Genes expressed here (2):
- bmp4 (bone morphogenetic protein 4): (Segmentation:14-19 somites, RNA in situ) PMID:27747403; (Segmentation:20-25 somites, RNA in situ) PMID:27747403
- hmcn1 (hemicentin 1): (Segmentation:14-19 somites, RNA in situ) PMID:20419147

Structure: surface structure
Organism subdivision which is the collection of anatomical structures on the body surface.
Identifier: ZFA:0000292
Synonyms: surface structures
Parent terms: is a organism subdivision
Child terms with annotated genes: median fin fold (163); proctodeum (49); fin (1950); scale (48); vent (19); integument (1259); mouth (80); naris (4); opercular flap (68); barbel (37); urogenital papilla (2); stomodeum (16); fin bud (559); melanophore stripe (4); caudal fin lower lobe (1); breeding tubercle (6); lip (35)
